Gene set: protein trimerization
Species: Homo sapiens
Database: Harmonizome dataset GO Biological Process Annotations 2025
Description: The formation of a protein trimer, a macromolecular structure consisting of three noncovalently associated identical or nonidentical subunits. (Gene Ontology, GO_0070206)
Link: http://amigo.geneontology.org/amigo/term/GO:0070206
Set type: biological process
Association: gene-biological process associations from curated gene annotations
Measurement: association by literature curation

Genes (16):
- S100A9 (S100 calcium binding protein A9)
- MLKL (mixed lineage kinase domain like pseudokinase)
- HLA-G (major histocompatibility complex, class I, G)
- CLYBL (citramalyl-CoA lyase)
- PNPT1 (polyribonucleotide nucleotidyltransferase 1)
- P2RX3 (purinergic receptor P2X 3)
- SLC1A5 (solute carrier family 1 member 5)
- PXDN (peroxidasin)
- ITLN1 (intelectin 1)
- SLC1A2 (solute carrier family 1 member 2)
- ALOX5AP (arachidonate 5-lipoxygenase activating protein)
- P2RX7 (purinergic receptor P2X 7)
- APP (amyloid beta precursor protein)
- SIGMAR1 (sigma receptor chaperone 1)
- STEAP4 (STEAP4 metalloreductase)
- SCARA5 (scavenger receptor class A member 5)
